WAY-383642
Homo sapiens, Probes & Drugs

Targets (16):
- HPGD (15-hydroxyprostaglandin dehydrogenase): biochemical pActivity 4.55
- ALDH1A1 (aldehyde dehydrogenase 1 family member A1): biochemical pActivity 4.5
- RORC (RAR related orphan receptor C): biochemical pActivity 4.55
- LMNA (lamin A/C): biochemical pActivity 4.75
- SAE1 (SUMO1 activating enzyme subunit 1): biochemical pActivity 4.92
- KMT2A (lysine methyltransferase 2A): biochemical pActivity 4.85
- MAPT (microtubule associated protein tau): biochemical pActivity 4.78
- TDP1 (tyrosyl-DNA phosphodiesterase 1): biochemical pActivity 4.45
- UBA2 (ubiquitin like modifier activating enzyme 2): biochemical pActivity 4.92
- PKM (pyruvate kinase M1/2): biochemical pActivity 4.5
- UBE2I (ubiquitin conjugating enzyme E2 I): biochemical pActivity 4.7
- BLM (BLM RecQ like helicase): biochemical pActivity 4.6
- KDM4E (lysine demethylase 4E): biochemical pActivity 4.75
- POLB (DNA polymerase beta): biochemical pActivity 4.5
- MEN1 (menin 1): biochemical pActivity 4.85
- PTPN11 (protein tyrosine phosphatase non-receptor type 11): biochemical pActivity 4.7
